ZFP62 (ZFP62 zinc finger protein)
Homo sapiens, ChEA3 tissue library, lung

Content: genes co-expressed with the factor in samples of this tissue

Co-expressed genes (300):
NSD1, FUBP1, MED13, ZC3H11A, RBM12B, MTX3, GTF2I, SP1, PDS5A, ICE1, MTMR4, TPR, CNOT1, ZNF510, ANKIB1, SP3, ETAA1, PHF3, PANK3, RIF1, RALGAPB, USP24, ZMYM4, ECPAS, ERBIN,
NF1, CHD8, ZBED6, ZMYM2, SMAD5, EIF4B, ZBTB41, TOP2B, SMARCAD1, U2SURP, TCF20, HUWE1, ZZZ3, MIB1, CEP350, TTC3, BIRC6, RBM27, YLPM1, NUFIP2, TRIP12, USP34, ZNF514, RNF169, CHD6,
GOLGB1, ARFGEF2, RBM12, OGT, CDK13, BAZ1B, BRWD1, BPTF, CCDC14, PRR14L, PKP4, RYK, XPO1, RANBP2, RBAK, BDP1, LRBA, ANKRD17, USP40, MDN1, RAB3GAP2, KIAA0753, TP53BP1, PUM2, SCAF8,
CAMSAP2, TASOR2, MED14, AFF4, ASH1L, BTAF1, MAML1, PCM1, FAN1, ARHGAP12, MTR, DIDO1, SRSF1, SENP6, BLTP2, ALMS1, ZNF248, TARBP1, DMXL1, ZNF507, CPLANE1, ARHGAP5, PSMD10P1, BLTP1, OSBPL9,
TRRAP, RABGAP1, UBR3, MIER3, TCERG1, UBR5, SMG1, CANX, CLDN20, ZKSCAN8, MGA, CEP290, ARFGEF1, DNAJC13, YTHDC2, SETD5, PIK3C2A, RBM26, DMTF1, USP9X, SNX13, APC, RFX7, VPS13A, ANKRD50,
ZNF84, GPSM2, FNBP1L, DICER1, MATR3, TOPBP1, ZNF112, SETD2, STRN, ZNF782, HECTD1, HECTD2, HNRNPH1, DOP1A, CLOCK, ARHGAP35, CTPS2, ZNF678, RFC1, CDC42BPA, NR2C2, MTOR, HNRNPU, ZNF740, WDFY3,
KDM5B, SLK, ZNF609, PLEKHA8, G3BP1, HEATR1, AKAP11, ZMYM3, NUDT21, TRAPPC11, WDR27, BRWD3, ZNF189, DYNC1H1, CD2AP, TIA1, RPS24, ELP1, CHD4, RAD50, CREBZF, PHF14, RPL6, KNTC1, ZNF254,
PIKFYVE, LMBRD2, DST, PKN2, MED13L, EPC2, SMC4, ACACA, VPS54, CCNT2, LRP6, TAS2R3, ELK4, CRYBG3, RLIM, KLHL23, TANC2, FAM168A, KLHDC10, FGD6, CAST, BCLAF1, TNKS, PRKCI, MON2,
RPRD1A, ERCC6L2, HP1BP3, ZNF300, SETX, ANKHD1-EIF4EBP3, SOS1, LRRC37A4P, THOC2, DLG3, NPEPPS, DOCK1, MED23, TAS2R30, FEM1B, NOC3L, SF3B1, ZDHHC23, ZBTB39, PATJ, NHS, CASK, DDX17, ZNF75D, ZNF354C,
IPO9, NUP133, CBX5, MYSM1, ACIN1, MKLN1, RB1CC1, FAM199X, NCOA3, DHX9, FHIP1A, CMTR2, SLF2, ATG2B, PTAR1, CASD1, NONO, RP11-274B21.1, LTN1, PRRC2B, SPAG9, PAXBP1, CCDC6, TASOR, EXOC4,
XPO4, ZFYVE16, SMC5, INTS2, CHML, ZBTB33, NIPBL, KMT2C, RNF213, AHCTF1, NCOA2, VPS13C, SKIC3, EIF2S3, DYRK1A, RP11-317B17.4, ATRN, PHIP, TET1, CLASP1, CKAP5, CHD9, ENAH, SETDB1, PPIP5K1,
UHMK1, NUP205, ZNF417, CEP192, SYNCRIP, GOLGA4, SPIN3, MAP3K7, AGAP1, NEMP1, ASPM, CENPE, MTNAP1, VIRMA, TUT4, ADAR, EPRS1, SEPTIN8, RAVER2, HOOK1, ZNF436, PTBP3, UBE3A, CLTC, DIP2B
